Organism: Mus musculus
Source: Gene Ontology annotations
Aspect: molecular function
Evidence codes: IBA biological aspect of ancestor; IDA direct assay; IEA electronic annotation; ISO sequence orthology; ISS sequence or structural similarity

Genes annotated directly (1):
- Aldh9a1: enables, IDA (part of carnitine biosynthetic process; occurs in cytosol) PMID:10702312; IEA; ISS; IBA; 1 more

GO term: 4-trimethylammoniobutyraldehyde dehydrogenase (NAD+) activity
Catalysis of the reaction: 4-(trimethylamino)butanal + NAD+ + H2O = 4-(trimethylamino)butanoate + NADH + 2 H+.
Identifier: GO:0047105
Parent terms: is a aldehyde dehydrogenase (NAD+) activity
